Organism: Homo sapiens
Source: Alliance of Genome Resources disease annotations
Evidence codes: IAGP association of genotype and phenotype

Associated genes (1):
- SASH3 (SAM and SH3 domain containing 3): implicated, IAGP

Disease: immunodeficiency 102
A T cell and NK cell immunodeficiency that is characterized by the onset of recurrent sinopulmonary, mucosal, and other infections in early childhood, usually accompanied by refractory autoimmune cytopenias and that has material basis in hemizygous mutation in the SASH3 gene on chromosome Xq26.
Identifier: DOID:0061072
Synonyms: IMD102
Parent terms: is a X-linked recessive disease; is a T cell and NK cell immunodeficiency
